Organism: Mus musculus
Source: Mouse Genome Informatics, Mammalian Phenotype annotations of single-gene genotypes

Genes whose perturbation gives this phenotype (1):
- Madd (MAP-kinase activating death domain): Madd<tm1Ytk>/Madd<tm1Ytk> PMID:12388783

Phenotype: biphasic excitatory postsynaptic current amplitude
the appearance of two peaks instead of one peak in the evoked excitatory postsynaptic current wave
Identifier: MP:0011268
Synonyms: biphasic excitatory post-synaptic current amplitude
Parent terms: is a abnormal excitatory postsynaptic current amplitude
